microRNA set: plasmanylethanolamine desaturase activity (GO:0050207)
Species: Homo sapiens
Database: miEAA, GO Annotations indirect mature

microRNAs (144):
hsa-miR-1224-5p, hsa-miR-1228-3p, hsa-miR-1236-5p, hsa-miR-1249-5p, hsa-miR-1253, hsa-miR-1272, hsa-miR-1275, hsa-miR-1322, hsa-miR-138-5p, hsa-miR-140-3p, hsa-miR-147a, hsa-miR-15a-5p, hsa-miR-15b-5p, hsa-miR-16-5p, hsa-miR-181b-5p, hsa-miR-185-5p, hsa-miR-188-3p, hsa-miR-1914-3p, hsa-miR-195-5p, hsa-miR-199a-3p, hsa-miR-199b-3p, hsa-miR-2110, hsa-miR-2114-5p, hsa-miR-214-3p, hsa-miR-216a-5p,
hsa-miR-218-2-3p, hsa-miR-218-5p, hsa-miR-219a-5p, hsa-miR-3065-3p, hsa-miR-3121-3p, hsa-miR-3129-5p, hsa-miR-3144-5p, hsa-miR-3150b-3p, hsa-miR-3153, hsa-miR-3165, hsa-miR-3174, hsa-miR-3179, hsa-miR-3191-3p, hsa-miR-3202, hsa-miR-329-3p, hsa-miR-34a-3p, hsa-miR-3617-3p, hsa-miR-3619-5p, hsa-miR-362-3p, hsa-miR-3675-5p, hsa-miR-3915, hsa-miR-424-5p, hsa-miR-4257, hsa-miR-4271, hsa-miR-4274,
hsa-miR-4291, hsa-miR-4306, hsa-miR-4330, hsa-miR-4433a-5p, hsa-miR-4438, hsa-miR-4445-5p, hsa-miR-4447, hsa-miR-4456, hsa-miR-4472, hsa-miR-4510, hsa-miR-4519, hsa-miR-4525, hsa-miR-4533, hsa-miR-4644, hsa-miR-4652-5p, hsa-miR-4665-5p, hsa-miR-4688, hsa-miR-4689, hsa-miR-4693-3p, hsa-miR-4711-3p, hsa-miR-4723-5p, hsa-miR-4725-3p, hsa-miR-4761-5p, hsa-miR-4765, hsa-miR-4779,
hsa-miR-4782-3p, hsa-miR-4784, hsa-miR-496, hsa-miR-497-5p, hsa-miR-5010-5p, hsa-miR-508-3p, hsa-miR-5087, hsa-miR-511-5p, hsa-miR-5192, hsa-miR-5194, hsa-miR-548ac, hsa-miR-548bb-3p, hsa-miR-548d-3p, hsa-miR-548e-5p, hsa-miR-548h-3p, hsa-miR-548m, hsa-miR-548z, hsa-miR-5586-3p, hsa-miR-5588-3p, hsa-miR-5698, hsa-miR-584-5p, hsa-miR-604, hsa-miR-6079, hsa-miR-6127, hsa-miR-6129,
hsa-miR-6130, hsa-miR-6133, hsa-miR-625-5p, hsa-miR-627-3p, hsa-miR-636, hsa-miR-6515-5p, hsa-miR-6716-5p, hsa-miR-6731-5p, hsa-miR-6733-5p, hsa-miR-6738-5p, hsa-miR-6739-5p, hsa-miR-6743-5p, hsa-miR-6760-5p, hsa-miR-6766-3p, hsa-miR-6780b-5p, hsa-miR-6795-3p, hsa-miR-6795-5p, hsa-miR-6797-5p, hsa-miR-6810-5p, hsa-miR-6818-5p, hsa-miR-6830-3p, hsa-miR-6838-5p, hsa-miR-6847-5p, hsa-miR-6858-5p, hsa-miR-6870-5p,
hsa-miR-6873-5p, hsa-miR-6878-5p, hsa-miR-6880-5p, hsa-miR-6890-5p, hsa-miR-7111-5p, hsa-miR-7112-3p, hsa-miR-744-5p, hsa-miR-758-5p, hsa-miR-761, hsa-miR-765, hsa-miR-7847-3p, hsa-miR-7976, hsa-miR-8069, hsa-miR-8071, hsa-miR-8085, hsa-miR-892c-5p, hsa-miR-922, hsa-miR-92a-2-5p, hsa-miR-96-3p
